Organism: Mus musculus
Source: miEAA, KEGG mature

microRNAs (87):
mmu-let-7b-5p, mmu-miR-101a-3p, mmu-miR-1192, mmu-miR-124-3p, mmu-miR-129-5p, mmu-miR-1306-5p, mmu-miR-149-5p, mmu-miR-153-3p, mmu-miR-15a-5p, mmu-miR-17-5p, mmu-miR-181a-5p, mmu-miR-181b-5p, mmu-miR-181c-5p, mmu-miR-181d-5p, mmu-miR-185-5p, mmu-miR-188-5p, mmu-miR-190a-5p, mmu-miR-1942, mmu-miR-1943-5p, mmu-miR-199a-3p, mmu-miR-19b-3p, mmu-miR-1a-3p, mmu-miR-205-5p, mmu-miR-2136, mmu-miR-218-5p,
mmu-miR-223-3p, mmu-miR-24-3p, mmu-miR-26a-5p, mmu-miR-26b-5p, mmu-miR-297b-3p, mmu-miR-298-5p, mmu-miR-301b-3p, mmu-miR-3065-5p, mmu-miR-3071-5p, mmu-miR-3078-5p, mmu-miR-3097-5p, mmu-miR-30e-5p, mmu-miR-324-3p, mmu-miR-329-3p, mmu-miR-340-5p, mmu-miR-343, mmu-miR-344d-3p, mmu-miR-344e-3p, mmu-miR-3473a, mmu-miR-362-3p, mmu-miR-384-3p, mmu-miR-410-3p, mmu-miR-423-3p, mmu-miR-425-5p, mmu-miR-466a-3p,
mmu-miR-466d-3p, mmu-miR-466d-5p, mmu-miR-466e-3p, mmu-miR-466f-3p, mmu-miR-466h-5p, mmu-miR-466i-3p, mmu-miR-466i-5p, mmu-miR-466j, mmu-miR-466k, mmu-miR-466l-5p, mmu-miR-466m-5p, mmu-miR-466n-3p, mmu-miR-466n-5p, mmu-miR-466q, mmu-miR-467f, mmu-miR-467g, mmu-miR-495-3p, mmu-miR-5101, mmu-miR-5104, mmu-miR-541-5p, mmu-miR-664-3p, mmu-miR-669a-5p, mmu-miR-669c-3p, mmu-miR-669f-3p, mmu-miR-669f-5p,
mmu-miR-669l-5p, mmu-miR-669m-3p, mmu-miR-669m-5p, mmu-miR-669p-5p, mmu-miR-712-5p, mmu-miR-742-3p, mmu-miR-764-5p, mmu-miR-7b-5p, mmu-miR-8103, mmu-miR-882, mmu-miR-883b-5p, mmu-miR-9-5p

microRNA set: Cardiac muscle contraction
